Disease: polymicrogyria, perisylvian, with cerebellar hypoplasia and arthrogryposis
Species: Homo sapiens
Database: GenCC gene-disease validity submissions
Identifier: MONDO:0014679

Genes (1):
- PI4KA (phosphatidylinositol 4-kinase alpha): strong (autosomal recessive, Labcorp Genetics (formerly Invitae)) PMID:29738522 PMID:30614210; definitive (autosomal recessive, G2P) PMID:25855803 PMID:34415310; strong (autosomal recessive, PanelApp Australia) PMID:25855803 PMID:34415310
